Organism: Homo sapiens
Source: Rat Genome Database disease ontology annotations
Evidence codes: EXP inferred from experiment; IAGP association of genotype and phenotype; ISS sequence or structural similarity

Genes annotated directly (2):
- COL11A1 (collagen type XI alpha 1 chain): EXP from CTD; IAGP from ClinVar; IAGP from OMIM; 15 more
- COL1A1 (collagen type I alpha 1 chain): IAGP from ClinVar PMID:18311573; IAGP from ClinVar PMID:20301472

Disease: Stickler syndrome 2
A Stickler syndrome that has material basis in heterozygous mutation in the COL11A1 gene on chromosome 1p21.
Identifier: DOID:0080675
Synonyms: Stickler syndrome, beaded vitreous type; Stickler syndrome, type 2; Stickler Syndrome, Type II; Stickler syndrome, vitreous type 2; STL2
Parent terms: is a autosomal dominant disease; is a Stickler syndrome; is a vitreous detachment
